Organism: Homo sapiens
Source: miEAA, miRPathDB GO Biological process mature

microRNAs (6):
hsa-miR-126-3p, hsa-miR-146a-5p, hsa-miR-196b-5p, hsa-miR-206, hsa-miR-3186-3p, hsa-miR-4670-5p

microRNA set: calcium ion transport
